skeletal muscle cancer
Homo sapiens, Harmonizome dataset DISEASES Text-mining Gene-Disease Association Evidence Scores

Set type: disease
Association: gene-disease associations from automated text-mining of biomedical literature
Measurement: association by text-mining

Genes (464):
PAX3, MYOG, PAX7, MYOD1, RHD, MB, TFE3, FOXO1, ASPSCR1, EWSR1, ENO2, IGF2, MYF5, TP53, MYF6, PTCH1, FLI1, MDM2, CD99, GLI1, IGF1R, MYCN, IGFBP6, WT1, FGFR4,
ARHGEF25, RDM1, SYP, TOP1, MTOR, AKT1, CALD1, NCAM1, SMARCB1, TSRM, PTPRC, HRAS, CDK4, NF1, CD34, ALK, FAM193B, SS18, MYEF2, ALKBH6, ANKRD2, MET, CDKN1C, DUX4L6, SMO,
ENO3, CKM, GFAP, AFP, CCNB3, FOXF1, ACTL6A, MCRIP2, SHH, SUFU, GOLPH3L, LRFN3, FOXD4L1, TIMM10, FOXD4L3, GLI2, HEY1, DUX4L8, HHIPL2, SMUG1, ANGPTL2, EML5, DES, TNFSF10, EIPR1,
FOXP2, EIF4EBP1, SIX1, TEAD1, MSC, HMGA2, FN1, MLANA, YAP1, IGF1, LACTB2, PRCC, JDP2, SRMS, HHIPL1, MDK, CD55, FOXJ3, RNF167, PSMC2, EZH2, AARSD1, ABCB1, FOXD4, IGHG4,
STIM1, SSX1, ZSCAN4, OS9, BUB1B, PIDD1, TRIM63, CCND1, HES6, FOXL1, DICER1, NRAS, TTF1, PAX2, SMARCD2, TANC1, DYRK1B, XAGE2, LATS1, EZR, FOXB1, SUV39H1, BCOR, CKMT1A, HGF,
CALB2, LBX1, PCSK1, CKMT2, BAX, RB1, INSRR, ILK, FOXN2, SLC16A4, FHL2, CKMT1B, SLC67A1, KRAS, XAGE1B, B3GAT1, FOXN4, GPC5, AP2B1, BCL2L1, SLC16A3, MITF, BMP8A, ASCL2, ESD,
DNAJA4, NCOA2, TTN, FLT1, TFEB, CASP3, CDKN1A, ETV1, PDGFRA, FOXO4, CDKN2A, RPLP1, FOS, NTSR2, SLC5A7, CASP8, JUN, TANC2, MYL4, FOXK2, ZNF675, NAB2, CKB, TFAP2B, IHH,
ULBP2, DDX1, INHA, EPHB4, ULK3, CDH15, NAP1L4, ALPG, ALPP, ALPL, CASP9, NOTCH1, FOXR1, NMRK2, FNDC5, OLFM1, PIK3CA, ENOX2, CAV3, CTAG1A, E4F1, EGFR, FOXP4, ALX3, BIRC5,
CTAG1B, ANGPTL4, KIF18A, CTSK, HBA1, CLEC18C, EPHA3, SMARCA4, FOXD2, CNR1, CLEC18A, GADD45A, HHIP, ETF1, THY1, GLI3, DHH, ERBB2, CCN3, MSTN, SMARCC2, HBA2, LYZ, PYDC1, NTRK3,
NANOG, NES, NCOA1, CXCL12, GRIN3B, MYL6, HTRA2, INSR, MMP2, SLC16A1, MGMT, MAP3K10, GPT, ACKR3, RPL19, MAPK3, NONO, F8, GREM1, CD68, TPM1, CXCR4, SKIL, IRX1, RANGRF,
ASCC3, RPS6KB1, VEGFA, MYL1, POSTN, PAX5, SPOCK1, PSMA4, C19orf48P, EPHB3, CTNNB1, YY1, FLII, LIFR, DNM3, UTS2, TNNT2, TIE1, CHRNG, ANXA5, ITGA4, IRS1, CCN1, HES7, SOX10,
EHD1, NEU1, MIR203A, AURKA, PTPN11, SOS1, FOXO6, PCNA, IGFBP2, MAGEA6, SMAD4, TIMP2, SKP1, PDGFC, E2F7, CD163, HIF1A, JAK1, PRKCI, NFYB, CASP10, YEATS4, MYOM2, SRC, ABRA,
ADAM9, IGHG1, CCR4, FOXN3, EMG1, HSP90AA1, PIWIL2, FOXI1, FGF19, IL2, IRX3, TAGLN, TFEC, SLAMF6, NEB, MYC, FAM3C, ERH, ACTB, PDGFRB, LGALS4, H3-7, RAC3, FOXA3, DNAH8,
FOXF2, MAP2K4, SMARCC1, RAC1, XIAP, H3-3A, H3-3B, SLC5A8, EPHA2, STIM2, WNT2, CBX3, DAPK1, EIF4E, BIRC2, PDGFB, MOCS2, CERT1, CCN2, PIAS2, MAGEA3, CDH1, MST1R, TACC1, TH,
DDX6, PHLDA2, TCF3, HES5, ABCC1, FUS, ALPI, ENO1, FOXJ2, SOX2, ITGA2, SMAD3, DEPTOR, TGFB1, NR0B1, EIF4B, ELMO1, IGHV3-30, FADD, FAU, SMARCE1, HES3, MVP, KAT2B, ANKRD1,
IGFBP3, EFNB2, POU2F1, WNT6, LRP1B, TYROBP, KCNA5, ETV6, ENDOG, BHLHE41, CYP17A1, UCP3, AGO2, TMBIM4, UPP1, BMF, MAX, ECM1, JAZF1, BSG, CHRND, TSN, SUZ12, TDP1, SHD,
CXADR, NFATC2, CTNS, PARD6A, P4HTM, WRNIP1, TACC3, CLTC, PDYN, FRS2, NGFR, COPS5, CA9, PRDX4, MIR19A, SPRY1, SRF, THBS2, DUSP6, REEP5, ANO1, EFNA1, CPT1A, ARHGEF12, SKP2,
ARG1, OSCAR, ADAM12, NR5A1, PCCA, TP53INP1, CYCS, AHCY, MFGE8, KDR, ITM2A, TNNI3, MMP1, POPDC1, DDIT3, SFRP2, JUP, NOCT, DAXX, YBX1, GATA6, SCAI, AMACR, DCAF7, ANG,
TGFBR2, ODC1, GRM8, MKI67, ACTG1, BIN1, IGFBP5, SPEN, FGFR1, MEF2C, STAT1, COL3A1, ACVR2B, HMGA1
